Organism: Canis lupus familiaris
Source: Gene Ontology annotations
Aspect: molecular function
Evidence codes: IBA biological aspect of ancestor; IEA electronic annotation

Genes annotated directly (5):
- KIFAP3 (kinesin associated protein 3): enables, IEA
- IFT56 (intraflagellar transport 56): enables, IBA; IEA
- KIF3B (kinesin family member 3B): enables, IEA
- KATNIP (katanin interacting protein): enables, IEA
- TTC30A (tetratricopeptide repeat domain 30A): enables, IBA; IEA

GO term: intraciliary transport particle B binding
Binding to an intraciliary transport particle B (IFT B) complex.
Identifier: GO:0120170
Synonyms: intraciliary transport complex B binding; intraflagellar transport complex B binding; intraflagellar transport particle B binding
Parent terms: is a protein-containing complex binding
